Disease: thyroid gland carcinoma
Species: Mus musculus
Database: Rat Genome Database disease ontology annotations
Description: A thyroid gland cancer that has material basis in epithelial cells.
Identifier: DOID:3963
Synonyms: thyroid carcinoma; thyroid carcinomas; thyroid head and neck cancer
Parent terms: is a thyroid cancer; is a carcinoma
Child terms with annotated genes: anaplastic thyroid carcinoma (3); thyroid gland adenocarcinoma (8305); medullary thyroid carcinoma (5)
Further genes annotated only to more specific terms: 8295
Evidence codes: IEP expression pattern; ISO sequence orthology

Genes annotated directly (21):
- Cdh5 (cadherin 5): treatment, ISO PMID:32626543
- Mycbp2 (MYC binding protein 2, E3 ubiquitin protein ligase): treatment, ISO PMID:36582246
- Flt1 (FMS-like tyrosine kinase 1): treatment, ISO PMID:32626543
- Birc3 (baculoviral IAP repeat-containing 3): disease progression, ISO PMID:31964418
- Atp6v0c (ATPase, H+ transporting, lysosomal V0 subunit C): disease progression, ISO PMID:30884810
- Emcn (endomucin): treatment, ISO PMID:32626543
- Robo4 (roundabout guidance receptor 4): treatment, ISO PMID:32626543
- Mir222 (microRNA 222): ISO PMID:16728577
- Cd34 (CD34 antigen): treatment, ISO PMID:32626543
- Ptprb (protein tyrosine phosphatase receptor type B): treatment, ISO PMID:32626543
- Birc5 (baculoviral IAP repeat-containing 5): exacerbates, ISO PMID:31964418
- Pot1a (protection of telomeres 1A): ISO from ClinVar PMID:25741868
- Msh6 (mutS homolog 6): ISO from ClinVar PMID:10537275
- Chek2 (checkpoint kinase 2): ISO from ClinVar PMID:10617473
- Flt4 (FMS-like tyrosine kinase 4): treatment, ISO PMID:32626543
- Mir221 (microRNA 221): IEP PMID:16728577; ISO PMID:16728577
- Mir181b-1 (microRNA 181b-1): IEP PMID:16728577; ISO PMID:16728577
- Kdr (kinase insert domain protein receptor): treatment, ISO PMID:32626543
- Cd93 (CD93 antigen): treatment, ISO PMID:32626543
- Birc7 (baculoviral IAP repeat-containing 7): disease progression, ISO PMID:31964418
- Crebbp (CREB binding protein): ISO from ClinVar
